congenital disorder of glycosylation type IId
Rattus norvegicus, Rat Genome Database disease ontology annotations

A congenital disorder of glycosylation type II that has material basis in an autosomal recessive mutation of the B4GALT1 gene on chromosome 9p21.1.

Identifier: DOID:0070256
Synonyms: B4GALT1-CONGENITAL DISORDER OF GLYCOSYLATION; B4GALT1-RELATED CONDITION; CDG2D; CDG IID; CDGIID; congenital disorder of glycosylation type 2D
Parent terms: is a congenital disorder of glycosylation type II; is a autosomal recessive disease
Evidence codes: ISO sequence orthology

Genes annotated directly (1):
- B4galt1 (beta-1,4-galactosyltransferase 1): ISO from CTD; ISO from OMIM; ISO from ClinVar PMID:25741868
